intrinsic apoptotic signaling pathway in response to endoplasmic reticulum stress
Macaca mulatta, Gene Ontology annotations

The series of molecular signals in which an intracellular signal is conveyed to trigger the apoptotic death of a cell. The pathway is induced in response to a stimulus indicating endoplasmic reticulum (ER) stress, and ends when the execution phase of apoptosis is triggered. ER stress usually results from the accumulation of unfolded or misfolded proteins in the ER lumen.

Identifier: GO:0070059
Synonyms: apoptosis in response to ER stress; apoptosis triggered by ER stress; endoplasmic reticulum stress-induced apoptosis; ER stress-induced apoptosis; intrinsic apoptotic signaling pathway induced by endoplasmic reticulum stress
Parent terms: is a response to endoplasmic reticulum stress; is a intrinsic apoptotic signaling pathway
Aspect: biological process
Evidence codes: IBA biological aspect of ancestor; IEA electronic annotation

Genes annotated directly (7):
- BBC3 (BCL2 binding component 3): involved in, IBA
- DDIT3 (DNA damage inducible transcript 3): involved in, IEA; IBA
- ERN1 (endoplasmic reticulum to nucleus signaling 1): involved in, IBA
- ERN2 (endoplasmic reticulum to nucleus signaling 2): involved in, IBA
- MAP3K5 (mitogen-activated protein kinase kinase kinase 5): involved in, IEA; IBA
- RNF186 (ring finger protein 186): involved in, IBA; IEA
- TMEM117 (transmembrane protein 117): involved in, IBA; IEA

Genes annotated directly: involved in, IEA (22):
APAF1, ATF4, ATP2A1, ATP2A3, BAG6, BAK1, BRSK2, CASP12, CASP4, CEBPB, CHAC1, DAB2IP, DNAJC10, ERO1A, GSK3B, ITPR1, LOC114675515, QRICH1, SELENOK, TNFRSF10B, TP53, TRIB3
